Gene set: Phenylmethylsulfonyl Fluoride
Species: Homo sapiens
Database: Harmonizome dataset CTD Gene-Chemical Interactions
Link: http://ctdbase.org/detail.go?type=chem&acc=D010664
Set type: chemical
Association: gene-chemical associations by manual literature curation
Measurement: association by literature curation

Genes (8):
- CES2 (carboxylesterase 2)
- TRPV1 (transient receptor potential cation channel subfamily V member 1)
- CES3 (carboxylesterase 3)
- CES1 (carboxylesterase 1)
- FAAH (fatty acid amide hydrolase)
- PNPLA6 (patatin like domain 6, lysophospholipase)
- AADAC (arylacetamide deacetylase)
- IGFBP5 (insulin like growth factor binding protein 5)
